# KLF2

Organism: Homo sapiens
Source: Harmonizome dataset JASPAR Predicted Human Transcription Factor Targets 2025
Set type: transcription factor
Association: target gene-transcription factor associations predicted using known transcription factor binding site motifs
Measurement: association by computational motif search

Kruppel-like factor 2. Kruppel-like factors (KLFs) are a family of broadly expressed zinc finger transcription factors. KLF2 regulates T-cell trafficking by promoting expression of the lipid-binding receptor S1P1 (S1PR1; MIM 601974) and the selectin CD62L (SELL; MIM 153240) (summary by Weinreich et al., 2009 [PubMed 19592277]).[supplied by OMIM, Feb 2011] (NCBI Entrez Gene Database, 10365)

Genes (2500):
TUBGCP2, ASMTL, ZNF200, SLC25A6, SLC39A13-AS1, TMEM87B, GTPBP6, PCBP3, B4GALNT4, LRIG1, NCAPH2, CFAP410, CHD6, PANX2, COG1, DCHS1, FARP2, TTLL12, CACNA1H, RAD21L1, KLHL21, WIZ, ZNF480, LOC102724428, ASPG,
NOTCH1, SLC75A1, RAB40B, JAZF1, POLR2J3, PDGFA, PAOX, MED16, LRRC4B, RBFA, SHANK1, PTPRN2, BRD4, CHKB, OLFM2, KLHL26, HCN2, KMT5B, LONP1, USP12, ISYNA1, ZBTB18, RAB3B, LRRC3, MIA3,
RASGRP2, PRKCA, TCF3, SLC17A7, CTDSPL, KCNH2, SHANK3, ADCY6, PXDN, ARHGAP39, ARL4C, SEC16A, CMIP, AXIN2, RORA, MAPK3, SYCP2, IQANK1, FMNL3, NMT2, H4C15, TAF5L, TDRP, ANKMY1, TAL1,
SUN1, CTAG1B, MAP1LC3B, RPH3AL, TMEM253, PRSS33, SYNCRIP, HSPG2, RPUSD1, MAZ, RCOR1, LRFN1, NRXN2, TCFL5, SH3BP4, NUCKS1, MMP23B, USF2, ZNF787, CDYL2, URB2, RNF212, LMF2, POFUT2, PRICKLE1,
TBCD, COL6A1, MAOA, CBX2, GPR153, ZNF846, HMGA1, UBIAD1, CHCT1, GDF11, TNIP2, OTUD7A, USP48, USP22, SHC2, PATZ1, TPPP, UBE2QL1, MTRR, SCYL1, LNX1, TLE2, ABL2, CERS1, RAPH1,
HMGN1, PITPNM3, GPRIN1, PER3, CSNK1D, ELFN1, UBXN6, SCO2, ZFR2, SHROOM2, CHTF8, DERPC, CALY, FBXO36, LAMC1, LRRC75A, ZBTB2, GRID1, KLF16, SAP130, TXNDC5, ALKAL2, TCF7L2, EGLN3, ATXN2L,
GPC1, CASKIN1, CTXN1, CDKN2A, GPR143, AGPAT3, ZBTB12, NFATC1, ELF2, WDR81, CPNE7, ADGRL1, KCNJ11, FAM171A2, DIRAS1, PRR20E, EEFSEC, LOC102724560, KMT2C, FIGNL2, BRD1, POTEB3, DOP1B, ADGRB1, CACNB1,
B3GAT1, PPP3CA, LAMA1, RCAN2, FEM1C, FAM171A1, MFSD12, BRD10, PMEPA1, RNPC3, CCNQ, CST3, FBXL16, CHD1, ANKRD13B, REV1, TMEM18, USP49, JAK1, YBX2, KLK6, MAP3K9, TMEM141, RET, STRN4,
QSOX2, DKK3, KDM5B, KIAA0930, LY75-CD302, BEGAIN, MCRIP1, BATF3, VPS9D1, CRLF1, SMIM10L2B, PEMT, COL18A1, SLC25A23, TSTD1, BLACAT1, BEX2, ELFN2, TMSB15C, ZNF784, MAGEA1, GNAQ, EEPD1, CORO1C, KCNQ3,
ALS2CL, TSSK3, ZSWIM9, USP13, RFPL3, GLB1L2, CDON, TSPY10, CDH15, ASAP3, ZNF395, STX2, IFT25, POGZ, AFDN, TMED1, CAMSAP1, MCF2L, INPP5A, H3C7, TMEM59L, HYOU1, NFYB, PHIP, MYL9,
HELZ2, PAXIP1, ARHGDIA, KPNA1, GDNF, DHRSX, UBQLN4, PACSIN2, NR3C2, SLC38A2, SHB, RSRC1, SCAF4, PNCK, DPEP2, SEL1L3, GNG4, TMEM271, CYRIA, DPEP3, MAPK8IP2, FLOT1, DENND1A, PALM, BAIAP2,
LGALS12, COX6B2, LTBP3, HNRNPA2B1, CRTAC1, JAG2, PIP4K2B, ZBTB22, IGDCC3, MRPL41, DIP2C, CLCF1, NAB2, MEMO1, PLAG1, PGBD5, TXNL4A, ZNF367, RHPN2, HRH3, DOK7, FBXL3, WNT6, BCL11B, ZDHHC11B,
NOL4L, EMD, IGSF3, CHST1, ENO3, HOXC10, MAP3K1, CSNK2A2, RASGEF1A, ICOSLG, AGRN, GPR155, DNLZ, ATXN1, PARD6G, DAPK3, ANKRD50, CDT1, LARP4B, KDM1B, TPMT, PRKCZ, PCYT2, KCTD11, TMUB1,
TMEM187, SH2D3A, CCDC40, FBN3, PSMD13, SIRT3, CHST9, VIPR2, LMNB2, FAM217B, LMBR1, PCBP1, NLRP3, SUMO2, SMARCA1, CLASP1, KCNJ4, SCAMP2, PKD1, ADCY9, C3, SCUBE1, DENND4A, LPAR1, DLGAP3,
NOTCH2NLB, NKX6-2, TLE5, CDK4, MEX3D, ADCY8, LRRC27, IQSEC1, GPR161, CFAP90, NPPC, UNC13D, FLRT1, SMIM1, CCNI, UNKL, GAB2, NCOA3, SMKR1, MTCL2, SLC4A11, RGS9BP, LPAR2, RNASET2, PHF13,
RHOXF2, FGF22, ETF1, ANKRD33B, HNRNPC, STAU1, TRPV4, PTPN3, PALM2AKAP2, JAKMIP1, TMEM200C, REEP6, STK39, TSNARE1, PCSK1N, SEMA7A, ACVR2B, CDH2, ANKRD36B, UBL4A, FNBP1, ARHGAP35, ZNF236, SSX2IP, KLF15,
NXN, TGFBRAP1, UBE2G1, DGKE, SYT7, RGS11, PPP1R35, PABPC1L2B, FGF3, NCAPG2, NBPF10, ZBED1, VEGFB, ATP6V1E2, WDR1, SETD5, MYO1E, CYP27C1, XPO1, LSM14B, KATNAL2, SLIT3, ST20-MTHFS, ADRA2C, ANKRD11,
PHF2, NRCAM, RGS12, LRRC42, CYTH1, IGLON5, TFDP1, L1CAM, ATP5F1D, NRAS, PRKAR1B, EPPK1, INSR, CACNA2D3, MARCHF9, CREB3L4, SHANK2, CTNNAL1, SMCO4, DRC4, CAMK2G, TEAD4, ZNF592, HDHD3, E2F8,
GPR173, SP4, SPDYE10, DHX15, PHF21B, CLSTN1, NRBP2, SOCS1, ATL2, POU3F1, CBX4, FAM9A, ADAMTS10, HCST, AKT3, SDK2, RGS17, STAU2, TRMT61A, TAOK3, KMT2B, ULK4, BRCC3, ATOSB, SLC17A5,
PPP1R1B, RRBP1, MAPK12, ZSWIM6, SLC26A1, PNMA6F, PPP1R1A, FGFR2, KHSRP, KCNH8, ABCD1, SLC9D1, GPSM1, PIEZO1, TMIE, CHSY1, SPATA2L, DNAAF3, MMP17, IFFO2, DUX4, CD99L2, PUSL1, CCDC85C, ACAN,
SPTSSA, TMCC3, MYO18A, PPP1R13B, CASZ1, RAB11FIP1, MYO10, CHCHD7, TEX2, ARHGAP21, SYNRG, GRB10, FSTL3, SH3PXD2B, AK7, SPG7, DUSP13B, PCGF3, PXDC1, CLTCL1, SULT4A1, ATP2B4, MYO9A, ELL, SIN3A,
H2AB2, ZFPM1, FADS6, PRAG1, C1D, GGN, PPP4R1, VDR, ELOVL2, CERS6, TRPM5, KCNQ1, AHNAK2, BRD3, ANHX, GALNT9, MBOAT2, NTAQ1, LY6H, NEMP1, ZBTB45, DPCD, RAB20, RBM24, USP35,
NOTCH3, SALL1, PLEKHA7, POTEF, ADAM11, RAPGEF1, COX6A2, ASPNAT, PHPT1, GALNS, LMX1B, CORIN, TMEM255A, MED22, KDELR2, ID2, SHISA9, ANKRD36C, NCKAP1, AGPAT2, FBXL14, CADM4, FRRS1L, TBC1D16, TMCC1,
COMMD7, HMX3, SERINC5, HTR1D, SLC25A1, PNMA6E, CASKIN2, TIGD5, FOXP1, DCUN1D2, UNC79, BTBD7, SSBP2, CHST14, HCFC1, SPTBN1, CFAP20, SLC9A3, BRSK2, TSEN54, SAMD1, SLC6A3, COPZ2, TTC28, POU6F1,
BNC1, CARD10, AVPR2, DOCK6, ZIC2, RRM2B, MAD2L2, MERTK, DACT3, RNF126, PLEC, ABHD11, NUMBL, NXPH4, C2CD4C, CEP170B, DDX6, MEGF6, GPR68, SEMA5A, CYBA, DOCK11, PPP2R3B, PANK4, RGS19,
OPRL1, ZHX1, SPRED3, SLC6A4, PLIN3, CACNA1G, NONO, BAG1, GAL3ST3, RCAN1, TCF7, CYB561, CLUL1, PCSK4, DIDO1, USF3, PEBP4, NKX2-1, ITIH5, ABHD12, SRSF2, KLF13, PLCD1, APEH, DDX19B,
AARS1, FAM193A, PITPNA, PAXX, FOXP4, ZCCHC24, PLAGL1, HDAC3, MZT2A, FAM131B, FAM168A, BCOR, NTRK3, INHBB, NME3, CEP55, RPL7A, BID, FOXO6, CREBBP, SPPL3, SHD, TCERG1L, KCTD7, NKD1,
SRCIN1, PTGER1, MAPKAPK2, SCAF1, WNT7A, SLC66A2, CHRM1, HBA2, RELN, IQSEC2, SOD2, DZIP1L, IGDCC4, LCORL, PSMG2, SPIRE1, DCAF1, SCAI, TUG1, ZZZ3, KCNA7, PTBP3, SORCS3, WASF1, FAM53A,
ZNF667, COL5A3, STX1A, SAMD4A, QTMAN, AP3D1, ANKRD60, STK32A, ZNF768, CEP43, STK32C, DENND1B, UBTD2, CDC42EP4, PHF23, ANKRD44, AQP5, TJP2, TOX3, MNT, PCDHA4, LRRC23, MAFG, AEBP1, SH3D19,
AUTS2, PRR12, KCNK13, ANKRD29, ATP5PD, LPCAT4, SLC12A7, XKR4, FYTTD1, SLC7A5, FN3KRP, RUVBL1, HMGB2, MSL3, CACFD1, ECHS1, RAP1GAP, RRP12, PGAM4, MYLK3, SLC6A20, TNFSF4, EHBP1L1, GATD1, ELMO1,
CCDC88C, HMGCL, POLR1A, TPPP3, ENTPD2, COLEC12, SYNE3, KRABD3, BTBD2, FAM89A, FLII, AK3, POLR3H, TLCD3A, NCAPD3, GINS1, GFPT1, BMP2K, FAM47E-STBD1, SLC4A7, MKNK1, MOB3C, AHDC1, GNPDA1, SNAP91,
PPP1R14B, LRRC45, AKT2, RELL2, FAM110C, TTC7A, CAMK1D, LAMTOR3, MYBPC2, REPS1, EPB41L2, CASTOR1, WNT10A, HNRNPL, STK24, RHOBTB1, MAP3K2, SMG1, FLNA, DPYSL4, NCOR2, XPO6, SLC25A25, USP9X, RICTOR,
NHSL3, NIPSNAP1, EPHA2, STK10, PDLIM1, ENAH, RHEB, H3C13, IGF1R, NT5C3A, CASP3, INSYN1, HSD17B4, MCOLN3, STRBP, SNTG2, ELL2, ASAP1, ERFE, BRME1, SEMA6B, CDC40, PGP, SMIM29, CDC42BPB,
AP4M1, TMTC4, DIPK1C, LYPLA1, FKRP, SOX1, CCNE2, MIMS2, CACNA2D2, BICD2, PARD3, ACTRT3, RPS6KA5, CELSR3, ITPK1, WIPF1, GPBP1, ADAMTS16, DGCR6L, EMILIN3, UQCC5, YWHAG, ZNF703, ASMT, BCLAF3,
PNPLA3, GAK, CT45A8, KPNA2, CTAG2, SEMA4G, RNF166, CTU2, PDZD4, KNDC1, P4HA3, AIFM3, SLC44A2, UFSP1, PDLIM7, TLCD2, MYDGF, MEAF6, PYCR3, DGKD, RBM38, CEND1, SKIDA1, AK8, DYRK1B,
DSC3, HACL2, OGFOD3, PHLDA2, FOXD2, LOXL4, BAIAP3, PCBD1, ZNF524, SHISA6, SDC1, ACTN1, TMSB15B, RAP1GDS1, NHS, SCN3B, B4GALT6, DPYSL2, PNMA2, SOX8, LMF1, TOLLIP, CNOT12, ARVCF, KPNA4,
HIP1, AMFR, VAV2, UXS1, SAMD10, STON2, SLC15A4, MEX3B, EPOR, ARL8A, PRKAA2, PLPP3, ATRX, RELL1, KCTD21, USP28, TEX22, MMP15, ADRA1D, CDK2AP1, MPP3, TCEA3, GXYLT1, HAND2, PTCHD1,
ZNF557, MBD3L3, EHMT2, FLT4, TSEN34, DTNB, KANK3, GOLGA3, SYNGAP1, GMFG, S1PR2, PXMP2, SLC12A4, ATP2B3, DBN1, SLC22A23, TELO2, MRPL38, TNNI3, MTUS1, HSPBP1, RAB11FIP4, MARCHF6, HAUS7, RHOG,
ZNF337, APBB1, PIM2, DHRS12, NACAD, FBXL8, HBA1, ZBTB17, ROGDI, SMAD7, SP3, GRIN2B, LAMTOR2, SOAT2, PLPPR3, RASSF2, RIMS2, CLPTM1L, NRTN, LAMA5, GNG7, IGF2BP1, RALY, TP73, CHRM4,
ADCK2, ZC3H7A, DUSP3, PKN2, R3HDM2, SEC63, KCND3, SOCS6, SNED1, PCDH1, NKX2-4, LKAAEAR1, SS18L1, KLHDC3, SVIL, FAM120A, KCNG3, CBX7, PROCA1, TRPM4, HS6ST1, RAVER1, OTUD4, MAFA, SEMA4D,
PRRT4, JPH1, ZNF605, CHFR, WIPI1, BRF1, FAHD1, AXIN1, YWHAE, NAP1L4, TFAP4, GNA11, PPIP5K1, IRX1, NCALD, PTGER4, APCDD1, KCNS2, KANSL1, PUDP, SORT1, KCNMA1, ANKS6, FASN, ELAVL3,
STAC2, HNRNPD, MMP28, PLD6, RMI1, DLG5, ZNF652, NAA38, GPR12, CASK, TMEM175, SLC25A22, LZTS3, DLK2, ARID3B, PURG, WRN, RTP3, RAMP3, GPR157, LYNX1, RAP2B, TXN2, RASA4, RASA4B,
ZMIZ2, TEC, KLF12, TULP1, CBLN1, RNF208, ABI1, LRATD2, NANOS1, KIAA1958, SGCB, HACD1, NTSR2, MAPK11, CEP72, MTDH, GJA3, TSPAN9, GK, PAWR, MACROH2A1, FOSL2, NPTX1, TREX2, POLR2J,
PFKL, DLL3, DHX9, SLC7A1, TNS3, OLFM1, RAB6B, CELSR1, HNRNPR, SLAIN1, CBL, ANKRD40, DVL1, TPTE, AFAP1, TMEM120A, NRG3, DSCAM, YIF1A, EDF1, GSAP, SIVA1, ZFYVE1, METTL27, ILRUN,
TJP1, PRDM8, ZNF385A, ARRB1, BARX1, CNTN4, TANC2, ARF3, DAXX, PYCR2, RBFOX2, LRRN2, RPRML, DNMT3B, PATJ, EIF4B, SCT, ACOT7, SPIN2B, RPS6KA3, SCX, ERRFI1, ATP9A, PLXNB2, ADAMTSL5,
TFEB, TANGO2, SELENOW, MEF2A, ATXN7L3, CUX2, ATRAID, NTAN1, BBLN, CDC42BPG, ATP2B1, DDAH2, PLXNB1, WNT9A, SDC3, PLIN4, TOX4, DBNDD1, PDE4C, SSC5D, SOCS3, CEP95, NUDT3, ACE, TRIM3,
GMPPA, SMIM44, WNT3A, FZD5, YPEL1, GDPD5, ZFP36L1, E2F2, NCOA2, TMTC1, MYO1D, FOXL2, POLE, QRICH1, MORC2, AP1S3, SLC25A33, SLC41A2, HSPA1A, NFKBIA, ZNF148, ABCA2, LONRF1, B3GALNT2, NTF4,
RMND5A, UBR5, GFOD1, KANK2, HOMER3, MANEAL, CNOT6L, RELA, IMMP2L, CA2, LAPTM4A, CD63, KLHL29, PTCH1, ELOB, HES4, EZH2, MDGA1, C1QTNF6, SYT3, DAGLB, CSNK1G2, EEF1AKMT2, PCSK7, TOP2B,
PPP1R12C, VSTM4, HAGH, ZNF260, TMED7-TICAM2, MAP6D1, MEGF8, KLF6, EPB41L4B, WHRN, POLGARF, SCRT1, POLR1D, SLC22A16, BLOC1S2, USP46, PKMYT1, NUP210, RIPK2, SLC35D3, TCF15, SEPTIN6, BCL7B, ENTREP2, TLCD4-RWDD3,
KBTBD11, RPL15, CBX6, NUP153, ZNF318, ACAA1, OCA2, HNRNPUL2, SNAPC4, SLC9A7, NETO2, RNF130, IGSF9B, THRB, EPS15L1, SLFN11, ARFGEF2, DNAJC21, ARPIN-AP3S2, PPDPF, CHTF18, RBFOX3, PUS1, SMAGP, ANAPC4,
DNMT3A, JMJD6, FKBP8, FHIP1A, MXRA7, ATXN3, B3GNT9, MECOM, MYZAP, OSBPL1A, ABLIM2, GCNA, SLC30A3, SQLE, PHYKPL, SLBP, IRF4, LYNX1-SLURP2, COPB1, LAGE3, LOC390937, CD99, STMN1, PPAN-P2RY11, KCTD9,
UNC119B, PLA2R1, PAQR7, ZBED4, ELOVL6, ASPH, PHF10, GALE, TSHZ2, MYCBPAP, ONECUT2, NFRKB, ZNF521, MTMR12, ZNF146, CELF3, COL11A2, CPT1B, LGI2, CYTH3, CDCP1, STN1, RAD21, NPIPA8, PPY,
RRAGD, TENT4A, RBX1, NSMF, H2AC11, FAM241A, MBD5, RNF157, CCDC57, RRAD, TAF9, AK6, AFAP1L2, GSE1, DUSP4, HR, MICALL2, ICAM5, CPLX1, RNF24, PURB, SDC4, SPNS2, CHML, POTEI,
FDXR, TMPPE, GLB1, HP1BP3, SHISA7, TCEA2, NUDT7, REEP5, ACVR1C, YES1, LINGO1, DESI2, FOXD3, CDC42BPA, CYP51A1, NAPB, ARFGAP1, ZNF808, FXYD3, CSTB, NCKAP5L, CLIP2, INSM1, SMAD9, POLR2E,
MRC2, NDE1, MARF1, CNIH2, ZNF629, SLC7A4, CYB5R3, RIPK4, FBP1, PRR36, MAP3K6, ATP4A, STX6, SCARF2, PPP1R3G, IRX4, TUBB, FGD5, FBRSL1, HDAC10, MMACHC, RPL8, NIN, LPIN2, TCEAL8,
GRIPAP1, ZNF274, ISY1-RAB43, MPRIP, FGF19, FOXL2NB, LHX3, CAPZB, GIT1, NGB, METRN, EZH1, ICMT, TMEM243, UNCX, EXPH5, KCNH3, COL4A3, GALK1, MYCL, RGPD6, ZMYND19, WRAP73, CIAO3, ZDHHC20,
USP54, ATXN10, MAP3K14, COL8A2, CHRFAM7A, PKDCC, TOX2, SV2C, MIER2, BACH2, LRRC3C, CENPV, ZBTB20, EGR1, GRIK5, DNAJC14, PITPNM1, PPP1R9B, LARP6, HOXA4, RAPSN, NYAP1, ANKRD28, NTNG2, UCK1,
KLF3, GNL1, FOXJ3, SACK1H, USP34, DCAF5, LIN54, INO80, ZBTB7B, TMBIM6, RSPO3, ST8SIA3, RNF103-CHMP3, RHOD, B4GALNT1, SLC35B2, ANKLE2, DYNC1LI2, TADA1, MTA1, IRS1, WDR27, DUSP7, SLC45A3, EML5,
KREMEN2, LLGL1, CTTNBP2, SMAD6, CPSF7, SDHAF2, APOLD1, BLTP2, ZDHHC9, PRKRA, PJVK, MROH6, C8G, FBXW5, SIM2, LRRC14, REL, FOXO3, SRMS, IL11, PDS5A, SYT13, RBBP7, KCNB2, FSTL1,
GSG1L, SHROOM1, INO80D, PPP2R5A, TTC9C, SLC52A2, FAM20C, MSL2, DHRS13, APP, SCMH1, PHACTR3, EIF4E, DIPK1B, PPIL4, SH3GL1, DNM1, TMEM215, HERC3, NUAK2, FBXL13, LGR4, SELENON, PHF21A, VKORC1L1,
GRIK4, DALRD3, METRNL, SLC24A3, PGRMC2, NUDT16, CDKN2D, MC5R, IFT81, TMEM52, FBXO3, PHKA2, GSC2, HEXD, CIMIP3, UGDH, HOOK2, SEC22C, CFAP45, ZNF333, ADGRE3, IRS2, SYT5, DDN, ATG4B,
THAP4, TLN1, SLAIN2, URGCP-MRPS24, NANS, PPM1J, PEAR1, TMEM130, ULK1, ID4, PRDM10, HNRNPU, PPP6R2, CENPT, RFNG, TBC1D10A, PRICKLE4, SFMBT1, GPRIN2, ADSS2, SOX13, EP300, PNMA5, EVA1B, USP36,
SLC35F2, EEF1A2, RAB39A, RPRD1A, FUT7, PRKX, SUSD3, RIMS3, KCNC2, TMEM256, DENND2C, XYLT2, ACSF2, NKAIN1, SVIP, MAGEA3, RELB, SFMBT2, EVL, NLGN2, MTCH1, SPTAN1, NTN3, SYT6, RAP1GAP2,
ANO8, GJA4, DDTL, ZNF511, SEPTIN1, TENT5A, PBRM1, NPM3, C1QTNF8, CSNK1G1, FRMD3, CDC25B, CENPB, DERL2, FBXW7, PRKAA1, TSPAN14, NUMA1, STARD13, GNG13, PLPPR2, BBS9, SLC29A2, THNSL2, DGLUCY,
BEAN1, MARCKSL1, CDK17, TMEM177, ZFAND2A, CDX1, TXNDC11, ABHD17A, SCAMP5, NSD3, MDM2, EDN3, PSMG1, ADA, NALCN, TRAM2, SMIM17, ZFP36, B3GAT3, ARHGEF16, CIPC, RRS1, CACNA1S, PIP4P1, CHKA,
RNASEH1, PTPRN, WNT7B, ELF4, GADD45G, SOBP, DICER1, TSPAN7, SH2D5, UXT, CPNE1, RBM15, HELZ, SBNO1, ANPEP, HDGFL3, GNG12, CDK6, KCNIP2, BPTF, PIGU, DENND2D, LHX9, MYH9, TPTEP2-CSNK1E,
CISD3, NEDD8, NEDD8-MDP1, GMPR2, CHN1, MAOB, TIGD2, FAM13A, DRC3, KCNT1, EPHA6, MCUR1, EML2, CARM1, TIPE1, PLEKHA2, OVOL2, CTSZ, HIVEP3, COASY, FAR2, PLXND1, SDCCAG8, TIMP2, CHI3L1,
AKAP8, HSF1, BOP1, ASAP2, ADAM33, GID4, PYGM, EPX, DEAF1, UBE2Q1, SERTAD3, GTF2IRD2B, LAMA4, RHBDF1, RFPL2, NCOA6, LMNA, NFIX, RGS10, MNX1, DTX1, HPS1, IBA57, FOXK1, KLHL2,
SYNE1, KCNC3, DNMT1, COX7A1, PPP2R2A, FBL, BEND3, FBN1, EFS, TARBP1, TEX10, FRMPD3, IRX3, MACROD1, BMP8B, ST6GAL2, CCNK, BCL10, KIF13A, CNN3, FTH1, GRB2, GADD45B, C1QTNF12, SETX,
NAIF1, AGTPBP1, TTC7B, HECTD3, TNFRSF25, TKT, LAD1, ZNF671, ZDHHC14, PIGP, FBXL15, PITPNM2, ACOT12, JUND, NDUFAB1, MTA3, BRAT1, SLC2A13, QNG1, ADGRB3, CASTOR2, TCAF2, TFDP2, ZNF443, PRKCE,
USP6NL, CABP7, SMURF2, SLC2A8, PRXL2B, PIM3, ZGPAT, ELAVL1, PRIMA1, PDIA4, MED13, NPY4R2, MKRN1, RGS7, GAD2, WEE1, FECH, LRRC32, DLGAP4, MOB1A, AMH, DENND5B, LRP8, FBXO41, PDE9A,
SNX33, PDF, TRIM33, CHRND, WDR59, MYO5A, PRDM12, NEUROG2, CLIP1, TCF20, EBF4, RRAGC, DSTYK, AHCTF1, CDIP1, UPF2, TMEM240, PBX3, MAP7D2, RECQL4, SLC25A37, CHRNE, SPATA31A6, TMEM54, CRLF3,
CXCL14, WASHC1, IRF2BP2, BICD1, CYP2U1, VCP, SYDE2, UBTF, CATSPERQ, RFTN1, B4GAT1, MXD4, COL23A1, SLC1A2, CD24, LRRC4, ARL3, SFXN2, ARHGEF40, NRG4, TMEM266, CCZ1B, SMAD2, ADM2, STX5,
ADAP1, FBLIM1, PRSS51, COBL, GPHRA, HOOK1, PRR5-ARHGAP8, TACC3, GOLT1A, POLG2, IFI27L2, PRODH, PMF1-BGLAP, LIMD2, EVI5L, ZBTB7C, KIAA0040, MSRB1, UBE2N, CRHR2, IFT46, NCAM2, SDK1, TMPRSS9, RAB35,
DIPK2A, TEX54, ACSL1, INTS3, ADD2, LYPD2, H2BC4, ATG12, ETV2, FANCE, CITED2, TRIM6-TRIM34, POTEG, RBM14-RBM4, RNF44, GTPBP3, MELTF, TMEM184A, FN1, EDA2R, TMEM88, ASIC4, WTIP, FOXP2, ANXA11,
FOXO1, CD47, CCDC158, GRIFIN, ERAP1, SHISA5, GBX1, BHLHA15, FASTK, RNF216, DFFB, CEP104, IRF6, ETNK2, H6PD, MPC1, CSK, CHRNB4, NACC2, TCN2, PES1, TAGLN2, IRX2, GJD3, ABRAXAS2,
DUSP5, COPRS, FBXO31, UBE2L6, MIS12, CCND1, SEZ6, LARP1, BAK1, NHERF1, COL4A4, ZBTB9, SP9, SIRT5, CACNB4, PDZD2, ULBP3, CIZ1, HSD17B14, ADCY7, SPRYD3, LAP3, MFSD6, SLC45A4, CLDN7,
CCDC102A, SLC18A3, EEIG1, TRIR, CPNE2, IARS2, CASP6, BMP2, XPNPEP1, SLC7A2, POTEC, KCNH4, ERCC8, NDUFAF2, FAM169A, NPIPA2, SIX2, TMEM200B, DOK4, RUFY2, PPIE, ABCB10, SACK1B, ITGA5, GALNTL6,
NKAIN4, ARGLU1, SFTPA2, CKB, KCNK17, FNDC10, ZNF792, COA8, KRI1, RAX2, ANKS3, DNAAF8, HCN3, SHE, HES6, ZNF852, RMP64, KEAP1, SERPINE2, RARG, SLC1A4, NPAS4, DMTN, UTF1, CWC25,
PTGIS, PSME4, MBOAT7, PPP1R2, FNDC4, CSRNP1, CTDSP2, PLA2G2C, SORD, DAZ3, DAZ1, PROK2, RTL10, CSRNP2, SOX15, ZNF16, TRERF1, APOO, RTN4RL2, EEA1, PSMA7, ACTN3, LRRC71, HBEGF, RIMS1,
PPA1, PSD2, THAP12, SAR1A, ZNF496, CACNG5, JMJD8, AIDA, RBM10, RHBDL3, SYTL2, HYAL3, NAA80, CDK2AP2, EIF5A2, CALB2, ERN2, GLTP, TMEM158, MCTP1, FAM181B, GLI2, TNFSF12-TNFSF13, TMEM41A, UBE2W,
HECTD4, PRKAG2, LHX1, SLC30A4, TAMALIN, USPL1, ANKRD16, SPPL2A, SAMD4B, KHK, FKBP5, HCN1, DUSP13A, TPSG1, NTN4, ZBTB7A, LMAN2L, DDHD1, CDC34, OMA1, WDR86, SH3KBP1, IZUMO4, ANXA6, COL1A1,
OAT, CLDND1, TMEM134, TRIO, UBE2M, MAD1L1, IRF2, DIPK1A, EIF3J, RC3H1, BSDC1, FAM219A, TBC1D9B, VANGL2, MED15, TOM1L2, GSK3B, C1QL1, ARMCX2, PKN1, TEX15, ARHGAP12, SFXN4, LRIG3, ADSS1,
ABO, ZNF860, CORO2A, SAMD14, SYP, AP1G2, GRM2, FAM53B, SYCE1, SEZ6L, USP25, LRTOMT, LRRC51, FBXO17, GET4, CELF5, PRND, SOX21, DGCR2, LRRC75B, ARHGAP17, PEAK1, SETD1B, SLCO3A1, SPIB,
KLF10, PGGHG, TAF10, WEE2, DENND11, TMC6, KMT2D, HARBI1, GPR156, KCNE3, KCNK9, FZD10, SLC25A29, DTNBP1, ONECUT1, CRAMP1, CDK19, SCML2, DNAH2, HHIP, KIAA0319L, NCBP3, EDIL3, C2CD2, MN1,
CACNG6, GBA2, ALKBH4, LRRC26, ASIC1, TNRC18, CDC42EP5, MMP24, LATS2, PHLDA3, AP1S2, MPC2, PWWP2B, SIK3, ADIPOR1, WNT4, DNMBP, ANK1, NAT14, KDM6A, SHISAL2A, HSF5, XKR7, RTN2, CXXC1,
MBD4, NPAS2, UBE3A, BAHD1, FLCN, RAPGEFL1, CRLF2, KCNG1, NHSL1, CMC4, TGIF2-RAB5IF, CNOT1, ANKRD63, MIDN, EGR3, SIX5, MSI1, TSPAN5, PELI1, PPFIA2, TMEM47, GRIK3, ABR, RPS6KA2, RFLNA,
SCRN1, TWIST1, KRTAP5-11, GFRA3, HYCC1, RAB5B, PTPRG, GATA5, SPESP1, HECW2, FOXA1, TTC6, MOSPD1, UBE2H, GPRIN3, METTL24, RNASE10, BCL6B, AGPAT4, HID1, ADAMTS7, MAP3K12, TMEM201, SLC39A3, BCL3,
FOSL1, NOVA2, SCML1, SGPP1, GPANK1, VPS26B, CT45A7, ASL, BCL7C, NKX2-8, ZFAT, HRNR, RPL22, CMTM7, POTEB, MTNR1A, CXCR3, DYNLT1, LYSMD4, WDSUB1, TMEM41B, MTNAP1, RAB22A, SESN1, CEP57L1,
ALDH7A1, PTGIR, SACK1F, RAN, ZNF124, WDR37, VPS26C, LENG9, IDI1, CT45A10, TBXA2R, RFFL, KIF21B, STYX, TNNT1, BCAT2, ORC4, VAMP3, MAP3K10, TRIM8, NOSIP, NFE2, COPZ1, TTC19, ZSWIM7,
FYCO1, ZNF511-PRAP1, IFNAR2-IL10RB, GLS2, MYLK, E4F1, TMEM116, RABEP2, HSF4, PDGFC, AMZ2, FAM241B, NOXO1, PPP2R1B, CCND3, TUBB2A, ZFP92, COPS7B, UBE3C, PRICKLE2, DCTD, SNAI1, SRRM4, SLC22A15, PLCB3,
PROKR2, NELFCD, UBQLN1, COPG2, TUB, GRIN3B, TTLL1, TCL1B, TMEM82, BAG5, RGMA, GRIP2, RAB2B, A4GALT, NMUR1, RFX8, NECAB2, HNRNPA0, ENTPD8, FOXC1, SLC34A3, MSMO1, FAM78A, HJURP, ARMH3,
NPC2, ISCA2, PPP2R5E, ADAMTS14, MIXL1, NAT9, SLC38A12, PKNOX1, ERO1A, SRPX, CCN3, OTUD5, WNK1, CAMKV, HERC4, HMGCS1, S100A6, HOXB9, EMX1, BOLA3, FGFR3, AMDHD1, SUSD6, BICDL2, TRIM36,
FOXK2, IER3IP1, VASN, PPIC, COMTD1, KCNC4, DUSP2, SLC44A4, RALGDS, RING1, TBC1D2B, SH2D7, KMT2A, NHLH1, CCDC8, TM6SF2, UCKL1, POMGNT2, DMPK, GFI1, ANKRD35, AJAP1, ANKRD13D, PFKFB3, OCIAD2,
BNC2, SLC10A3, ITGB2, LHX4, CLOCK, ALX4, HES7, CCDC92B, PKP3, ERO1B, SOX18, ANTXR1, CREG1, KIAA0753, TXNDC17, RXRB, TMCO6, FAM81A, WDR43, LIF, SURF1, SURF2, EPHB2, CORO2B, EPN1,
PEG10, SGCE, APBA1, NUP43, RP9, FBH1, POLR2A, NPTX2, NBPF15, UNC5A, TUBA1B, KPTN, U2AF1, LRP11, SPRED1, RASAL1, ZNF316, MAP3K15, TNFRSF1A, ZDHHC24, DUSP9, PITX1, EZR, COL5A1, ATP2A3,
CCER2, SYNC, CUEDC1, ZNF362, SULT2B1, TRPM7, DEDD, ZNF445, R3HDM4, ZMAT1, TTC9B, SMARCD2, C1QL4, ZNF598, NPW, SLC43A2, GCAT, SBF2, FADD, GABRD, SLC4A1, SERF2, LBHD2, TNFRSF14, KAT2A,
MEX3A, ZNF197, TBC1D20, ANKRD34B, PARP11, SCAPER, TRIM47, BMP7, PRPF8, ST3GAL2, SLC41A1, SETD3, KRT9, TMEM61, ELOVL1, TFR2, SPESP1-NOX5, LSM5, AVL9, EGLN2, TMEM44, ABCC4, ABHD17B, KYAT1, SLC5A7,
ANKRD37, C1QTNF5, EML3, KLHL14, TUBA4B, NR4A3, RAI2, RTL6, GPR3, MSL1, RASGEF1C, AUNIP, HLTF, CLMN, AP2A1, POLK, SAMD11, ELL3, FLOT2, IGF2BP2, ACYP2, RORB, UNG, FUOM, DDX39A,
MYO6, DHCR24, CDKN1C, SYNGR1, GTF2A1, DGKI, PTPN21, LMCD1, TPTE2, ZNF83, OSTM1, PLXNA2, GJB2, TRPC4, EXTL2, SLC30A7, DCUN1D3, ERI2, ENTPD5, FGF13, DEXI, TMEM132B, SBK2, XYLT1, KCNK5

Link: https://ncbi.nlm.nih.gov/gene/10365
